Organism: Drosophila melanogaster
Source: Gene Ontology annotations
Aspect: biological process
Evidence codes: IBA biological aspect of ancestor; IEA electronic annotation

Genes annotated directly (4):
- ais (aramis): involved in, IEA; IBA
- CG2972 (uncharacterized protein): involved in, IBA; IEA
- CG3008 (uncharacterized protein): involved in, IBA; IEA
- CG9300 (uncharacterized protein): involved in, IEA; IBA

Genes annotated directly: involved in, IBA (13):
CG8064, Rlb1, RpS19a, Trmt112, hoip, l(3)07882, RpS28b, RpS28-like, RpS28a, CG9344, RpS19b, RIOK2, RIOK1

Further genes annotated to more specific terms (43):
Aatf Bka CG10993 CG11030 CG11123 CG12325 CG14543 CG1671 CG16753 CG17652 CG2260 CG2875 CG30349 CG3071 CG32409 CG32706 CG32708 CG3735 CG40813 CG41562 CG4554 CG5645 CG6999 CG7246 CG7275
CG7728 CG8461 kz l(1)G0020 l(2)34Fd l(2)k09022 l(3)72Dn Pop1 RpS13 RpS16 RpS21 Rrp5 Rtc1 Sas10 snoRNA:Me18S-C1968 Tsr1 U3-55K wcd

GO term: maturation of SSU-rRNA
Any process involved in the maturation of a precursor Small SubUnit (SSU) ribosomal RNA (rRNA) molecule into a mature SSU-rRNA molecule.
Identifier: GO:0030490
Synonyms: SSU-rRNA maturation
Parent terms: is a rRNA processing; part of ribosomal small subunit biogenesis
Child terms with annotated genes: maturation of SSU-rRNA from tricistronic rRNA transcript (SSU-rRNA, 5.8S rRNA, LSU-rRNA) (41); rRNA acetylation involved in maturation of SSU-rRNA (2)
